FGD1 (Homo sapiens): relations recorded in curated interaction databases

FGD1 interacts with AOC1 (HPRD) [PMID 12913069]; ARF6 (BioGRID) [PMID 34079125]; BTRC (BioGRID) [PMID 15743413]; CBX1 (IntAct/BioGRID) [PMID 32203420]; CCDC86 (BioGRID) [PMID 32203420]; CDC42 (BioGRID/HPRD) [PMID 8969170, 32203420]; CTTN (HPRD) [PMID 12913069]; CUL3 (BioGRID) [PMID 35563538]; CWC15 (IntAct/BioGRID) [PMID 32203420]; CXADR (BioGRID) [PMID 34079125]; DAZAP1 (IntAct/BioGRID) [PMID 32203420]; ELAVL1 (BioGRID) [PMID 19322201]; ELMO1 (HPRD) [PMID 12134158]; ESYT2 (IntAct/BioGRID) [PMID 26496610]; FBXL19 (IntAct/BioGRID) [PMID 26496610]; FGFR4 (IntAct/BioGRID) [PMID 35384245]; GAR1 (BioGRID) [PMID 32203420]; GGCX (IntAct/BioGRID) [PMID 26496610]; HMGN1 (BioGRID) [PMID 32203420]; HMGN5 (IntAct/BioGRID) [PMID 32203420]; HP1BP3 (IntAct/BioGRID) [PMID 32203420]; INA (BioGRID) [PMID 32203420]; INTS7 (IntAct/BioGRID) [PMID 26496610]; KRAS (BioGRID) [PMID 34079125]; LCK (BioGRID) [PMID 34079125].
FGD1 interacts with MECP2 (IntAct/BioGRID) [PMID 32203420]; MICALL2 (IntAct/BioGRID) [PMID 26496610]; MRPL18 (IntAct/BioGRID) [PMID 26496610]; OSBPL8 (BioGRID) [PMID 33961781]; PABPN1 (IntAct/BioGRID) [PMID 32203420]; PITPNM1 (IntAct/BioGRID) [PMID 26496610]; RBM15 (BioGRID) [PMID 32203420]; RIGI (BioGRID) [PMID 32513696]; RPL7 (IntAct/BioGRID) [PMID 30021884]; RPS19BP1 (IntAct/BioGRID) [PMID 32203420]; SF3B5 (BioGRID) [PMID 32203420]; SH3PXD2A (IntAct/BioGRID) [PMID 26496610, 32203420, 33961781]; SH3RF1 (BioGRID) [PMID 32296183]; SLX9 (IntAct/BioGRID) [PMID 32203420]; SMC3 (BioGRID) [PMID 32203420]; STX3 (IntAct/BioGRID) [PMID 26496610]; TAP2 (IntAct/BioGRID) [PMID 26496610]; WDR74 (IntAct/BioGRID) [PMID 32203420].